GO term: mannose metabolic process
Species: Drosophila melanogaster
Database: Gene Ontology annotations
Description: The chemical reactions and pathways involving mannose, the aldohexose manno-hexose, the C-2 epimer of glucose. The D-(+)-form is widely distributed in mannans and hemicelluloses and is of major importance in the core oligosaccharide of N-linked oligosaccharides of glycoproteins.
Identifier: GO:0006013
Synonyms: mannose metabolism
Parent terms: is a hexose metabolic process
Child terms with annotated genes: mannose catabolic process (1)
Aspect: biological process
Evidence codes: IBA biological aspect of ancestor; IEA electronic annotation

Genes annotated directly (1):
- Pmm2 (Phosphomannomutase type 2): involved in, IBA

Genes annotated directly: involved in, IEA (8):
LManII, LManVI, alpha-Man-IIa, alpha-Man-IIb, LManV, LManIII, LManIV, LManI

Further genes annotated to more specific terms (1):
Mpi
